Transcription factor: Suz12 (SUZ12 polycomb repressive complex 2 subunit) (part 2 of 5)
Species: Mus musculus
Database: TFLink, small- and large-scale evidence

Targets, continued:
Ugt3a2, Taf1d, Gm5475, Pax2, Wfikkn2, Sf3b1, Arhgef3, Plekhb2, Mix23, Rassf7, Krt13, Wdr70, Igfn1, Polr2h, Fibcd1, Col5a3, St3gal5, Nefm, Trim35, Tgds, Prss21, Slc2a4, Fam217a, Morc1, Wnt7a,
Pggt1b, Pfn4, Ssr2, Bmf, Cfap119, Scarf2, Socs7, Acsl1, Sap30, Plxna2, Rab7b, Psmg2, Ctsd, Faxc, Aqp1, Dnaaf1, Uqcc2, Bbs10, Zic4, Irs3, Eif4a3l1, Ppp1r9a, Ssx2ip, Ap4m1, Tox,
Dner, Hira, Snx33, Orm1, Hal, Selenow, Mospd1, Pnliprp2, Prlhr, Zfp26, Tcaf2, Zmat4, Adcy6, Map3k2, Pcsk5, Kcnu1, Trim63, Dhx34, Farp1, Mettl8, Slc6a9, Aasdh, Gck, Lst1, Efs,
Pde2a, Zfp804b, Rrh, Rad51, Tgfa, Mark4, Sstr3, Tspan1, Col7a1, Slc44a2, Efcab6, Zfp668, Rgs9bp, Abcc10, Hipk3, Rlbp1, Kpna1, Gid4, Abraxas1, Zg16, Scara3, Zfp277, Ccnl1, Zfp13, Gorasp2,
Rhox2f, Dcaf4, Crmp1, Asic3, Arvcf, Zdhhc25, Col4a5, Lacc1, Ffar1, Slc14a2, Ubl4a, Fgf3, Cyp4v3, Gmcl1, Tnfsf14, Syngr4, Ighv1-11, 2610021A01Rik, B4galt5, Wdr17, Cln5, Gnaq, Stmn3, Fyn, Kcnab2,
Zfp410, Krt20, Hoxc5, Fbxw11, 4933428G20Rik, Zmynd19, Cngb1, Itgb1, Zbtb21, Wnt6, Fam3c, Vip, Mnmip1, Synpr, Pold4, Rab21, Gigyf1, Ube2e3, Zwilch, Cth, Ntng2, Upb1, Msh3, Shisa4, Tmem117,
Pxt1, Gba2, Rps25, Alkbh5, Crtap, Rtf2, Rap1b, Uqcrfs1, Tnfaip3, Noxa1, P2ry6, Trappc11, Mast2, Ankrd29, D130052B06Rik, Oprl1, Spryd4, Mcc, Tnrc6c, Slc12a8, Gabrb3, Hpx, Efhd2, Dmrta2, Apobec3,
Cat, Pias3, Armc8, Fstl1, Spag6, Batf2, Shank3, Cep97, Grik2, Frem1, Hba-x, Dnah8, Kbtbd11, Sgcd, Klk5, Hr, Setd1a, Acss3, Gpr12, Plcl2, Fosl2, Obox5, Tnfaip1, Ddx59, Ap1m1,
Pnoc, Cttnbp2nl, Tbx15, Hs3st3b1, Zfp619, Cdkn2a, Ltb4r2, Alg11, Pax8, Clpsl2, Lactbl1, Stub1, Lgals1, Esrrg, Zmat5, Id4, Arf4, Gm14548, Cd68, Gpr155, Rangrf, Pcnt, Angpt1, A630095N17Rik, Tdrd7,
Med6, Zfp563, Zc3h10, Taf7, Slc12a7, Clec11a, Nbl1, Cdc7, Kctd15, Lhpp, Hoxb9, Ndrg4, Ltbp1, Lrp6, Adarb2, Mkrn3, Crisp2, Zcchc10, Cep152, Aoah, Tbr1, Pced1b, Sox11, Dusp1, Nradd,
Cdkn1a, Ccz1, Aifm1, 2310034G01Rik, Emc1, Etv3, Akap1, Myl10, Slc33a2, Brd4, Btbd18, Tmem120b, Plcb4, Alg12, Cst7, Cd79b, Or4c117, Phlda1, Smlr1, Tmem125, Lpl, Bmp3, Larp1b, Or10ak16, Cyria,
Edem1, N4bp2l1, Pdcd6ip, Hoxb3, Crygn, Galp, Slc25a14, Gamt, Kctd19, Slc38a3, Clybl, Rbm19, Ly6g5b, Fgfr2, Angptl4, Per1, Hoxa7, Ca2, Sec14l1, Tgfbrap1, 9130213A22Rik, Dnah1, Scg2, Nob1, 1700113H08Rik,
Tmem218, Noc4l, Gal3st1, Dcst1, Nat10, Nphp3, Trmt2b, Mapk4, Rusf1, Fermt1, Pde4b, Ubxn7, Siah2, Tshz3, Nr2f1, Anapc16, Trank1, Gpr75, Krt14, Hsd17b10, Cnot9, Zic3, Sema3a, Mat2b, Dip2c,
Epo, Zbed4, Rpap1, Atg101, Cog2, Kansl1, Fcer1g, Fhl3, Frs2, Cers1, Rasa4, Dmgdh, Lrrc71, Slc36a4, Arhgap9, Adgrv1, Clp1, Snurf, Or51i1, Gsc, Dvl1, Zfp975, Capstert, Trmt2a, Dnajc5b,
Stard5, Rnf151, Ell3, Cdh2, Bscl2, Gstm1, Foxj2, Ap1g1, Ppp6r1, Pdxk, Ankrd37, Mfap4, Nmt1, Nat8f5, AI854703, Sdcbp2, Pds5a, Dcbld1, Gtf2e2, Tmem202, Gjc3, Actrt2, Mob1a, Gsx1, Bop1,
Pclaf, Htr7, Rnf10, Myh13, Il17f, Ppp1r3b, Gm10717, Gpld1, Clcn1, Cenpa, Emc3, Cldn16, Rph3a, Hnrnpd, Rhbdd1, Cse1l, Zzz3, Mbd6, Lrrc3b, Nhej1, Kcnk13, Gm10959, Tbc1d8, Ncapd2, Prdm1,
Slc45a3, Sox4, Ext2, Fis1, Rps3, Tm9sf1, Ddx27, Cct5, Vps18, Mcoln1, Tectb, Clic6, Foxl2, Yjefn3, Prss40, Jdp2, Cdc23, Mgat4a, Kcnj6, Nek8, Wdr36, Man2a2, Sfi1, Vps37d, Gclc,
Zfp382, Aspg, Irs1, Numbl, Tspan15, Ndufb3, Ccdc159, Wdr31, Itprid2, Gtf2b, Sntg1, Yaf2, Efhd1, Sfmbt2, Dnaaf10, Zkscan1, Panx2, Mettl25b, Trmt6, Tada2a, Rpl22l1, Lin28a, Dhx33, Plekhg3, Chga,
Pierce2, 4931429L15Rik, Tor4a, Pafah2, Fastkd1, Wnk4, Gm20671, Pcdha7, Sort1, Zfp592, Prkaca, Camk2a, Zfp68, Zbtb26, Fndc3b, Abhd14b, Acox1, Arid4a, Nkx6-2, Alpk1, Recql, Cimip2b, Ints8, Mapk15, Septin10,
Mib1, Npr2, Naa10, Cacna1s, Tssk2, Mrpl19, Irf2, Foxg1, Mgrn1, B3gnt3, Fam222b, Tldc2, Tspan6, Vcpip1, Csnk1g2, Dtymk, Ermap, Mul1, Nlrp6, Orc5, Phf5a, Nudt1, Cep95, Tmem121b, Kcnk15,
Smo, Ift52, Dmpk, Whrn, Ssbp4, Ar, Ppp1r9b, Tafa5, Abcb4, Zfp113, Atp6ap2, Clrn1, Zcchc3, Gm28036, Mbnl1, Mpp1, Nanog, Daam1, Btf3l4, Septin4, Rabgap1l, Pde3a, Samhd1, Madcam1, B4galt4,
Zmiz2, Elp4, Cryl1, Rnpc3, Zfp719, Armc2, Slc35d1, Grm4, Ap3m1, Atp8a2, Dync2h1, Ergic2, Crispld2, Rsph6a, Hsd17b3, Sbf2, Ttyh2, Foxb1, Chodl, Srms, Ankrd46, Zfp280d, Necab3, Rnasel, Tmem198,
Atp12a, Samd12, Amot, C1qtnf1, Lratd2, Mthfsd, Cnot3, Cic, Gmfg, Phf2, Brms1l, Adgrl1, Lrrc4c, Tnik, Ptgr3, Map3k20, Hnrnpll, Mms22l, Junb, Tmub1, Cep78, Gramd2a, Gen1, G0s2, 4930474N05Rik,
Ttc39d, Hand1, Pcdhgb6, Washc3, Slc10a4, Zfp831, Evi5l, Telo2, Ppp1r3e, Golgb1, Shisa9, Cutal, Ecpas, Lgals8, Tbkbp1, Nlk, Fut2b, H2-T24, Pole, Wars1, Vps4a, Kcnh2, Ywhab, Rcc1l, Haghl,
Wls, Spata19, Zfp943, Gm4707, Abcb9, Trappc6b, Cpe, Lpar3, Mob3a, R3hcc1, Npy2r, Nt5e, Orc2, Slc46a2, Lox, Cst6, Jazf1, Cdcp2, Secisbp2l, Nabp2, Drd2, Exoc2, Epm2aip1, Ly6g6c, Galr1,
Fbxl8, Asrgl1, Gm43720, Atpsckmt, Agrp, Rundc3a, Gm10719, Cdk12, Jakmip1, Sfswap, Gramd1c, Kif20b, Gpc6, Tgfb3, Tdrp, Phlpp1, Fbxo31, Limch1, Lrriq4, Rsph1, Trim44, Slc44a3, Lrp2bp, Clcf1, Phldb1,
Clptm1l, Capns2, Lamc2, Dcc, F7, Tmem14a, Gm9955, Aven, Clip3, Ccdc148, Cntnap1, Mal2, Barhl1, Gramd4, Ffar3, Tmprss4, Snx24, Kcna4, Tktl1, Aldh16a1, Sstr1, Omp, Trip11, Med14, Or51b4,
Rgs11, Asap1, Mon1a, Ctdspl, Slc12a6, Oxct1, Ldlrad1, Omg, Mat1a, Dach1, Napepld, Nkain4, Rassf6, Proc, Prss54, Efr3b, Pde11a, Tfpt, Zfp759, Smim43, Psen2, Ccdc15, Lrp11, Erp44, Kcne5,
Ush1c, Hycc1, Plec, Samd15, 4930558K02Rik, Atp10a, BC051665, Igf1r, Ifrd2, Rbbp4, Foxo1, Nt5m, Lypd11, Pag1, Atl3, Tpi1, Rnft1, Spink10, Zc3h12c, Prdm8, 4930523C07Rik, Rimkla, Plpp7, Tmem19, Zim1,
Ppt2, Uckl1, Oas3, Ccn5, Mef2c, Znhit2, Gm10308, Slbp, Dclk1, Zdhhc5, Slc25a17, Nalf1, Ppp1r14a, Mfap5, Epn2, Pou3f2, Pnisr, Uck2, Dhx38, Alg1, Zfyve27, Zfp976, Zyg11a, Bhmt, Simc1,
Ca8, Polr3gl, Ces1c, Aldh3b1, Wtip, Dennd2d, Ostm1, Atp6v0d1, Myocos, Ppy, Lgmn, Immp2l, Baiap2l2, Mettl18, Aipl1, Zmat1, Ntn5, Zrsr2-ps1, Hoga1, Cox6b1, Rps27a, Dnah7a, Tbc1d9b, Prr36, Pcdhac1,
Ulbp3, Chgb, Ift70a2, Ttll8, Exoc7, Dnajc25, Fgd2, Ppme1, Pdzd11, Uba52, Bend5, Snrk, Cpt2, Arhgap10, Prss33, Msh4, 4930564D02Rik, Masp1, Cdc42ep2, Vmp1, Tst, Slc4a5, Nup54, Klc2, Igf2bp2,
Gphn, Pum3, Slc26a2, Pdlim5, Wrap73, Cfdp1, Gtf3a, Scn9a, Emd, Tbx4, Nek3, Diaph2, Rwdd2b, Or8g26, Plekho2, Sox9, Hook2, Tarbp2, Id1, Ppm1e, Nlrx1, Lpgat1, Esam, Adgra1, Zcchc17,
Thnsl1, Spink2, Prrx2, Slc12a3, Pif1, Tuba4a, Hbq1a, Nfe2l2, Gprc5a, Arhgap31, Dbt, Adgrd1, Tmco2, Eaf1, Calcb, Ccdc152, Gpatch2, Ankrd13a, Npas4, Sp140, Pitx3, Smurf2, Abhd18, Fat2, Zfhx3,
Hoxa3, Or4c58, Gas1, Sec61a1, Ybx1, Cyb561, Crebl2, Trim2, Kifc1, Nlrp4c, Agxt, Or10ak11, Cbfa2t2, Col23a1, Rcan2, Pla2g3, Ubtd2, Zfx, Zeb1, Gucd1, Ripply2, Rheb, Atp8a1, Tbl1xr1, Pomp,
9030612E09Rik, Zhx2, Tmem263, Ndufa11, Agrn, Kcne4, Gtpbp3, Gm3164, Zbed3, Snai2, Epc1, Rasa3, Pygm, H2-Ab1, Ccdc157, Insyn1, Apc, Chfr, Dusp6, Gpr45, Hspb1, Utp3, Zdbf2, Med12l, Mst1r,
Rsl1, Znhit6, Rps28, Psmc3ip, Rnf166, Tmsb10, Chek2, Gab3, Cox4i2, Tmem54, Ccr7, Tram2, Pja2, Tcea3, Ero1b, Mdm2, Zfp637, Naaa, Gm20532, Spint5, Il17d, Bcl11b, Cmpk1, Rhbdf2, Spint1,
Gphr, Hprt1, Tfr2, 1700020L13Rik, Krt28, Lrch1, 4930518I15Rik, Bfsp2, Akr1cl, Trim45, Atr, Abat, Vwa3b, Taf11, Trbj2-5, Fam98b, Cmtm8, Abca3, Tinf2, Cfap161, Snap25, Pikfyve, Zfpm1, Strip1, Tomm6,
Hmg20a, Slc8a1, Zfp946, Dkkl1, Nub1, Dcaf12l2, Xrcc3, Zfp949, Kdg4, Mapt, Osgin2, Sspo, Ccdc170, Gm28053, Bag1, Cdh22, Tmem86a, Ttf2, Actr3b, B2m, Naa15, Stat5a, Galnt9, Zfp119b, Zfp791,
Klhdc7b, Galnt4, Fam181b, Nsmf, Nnat, Hoxd1, Krt32, Arfip2, Atp5mg, Fzd1, Phykpl, Lct, Vars1, Lrrcc1, Ccdc138, Rspo3, Mtf2, Or2c1, Tmem43, Naa20, Ppp3cb, Rft1, A130057D12Rik, Rab17, Atox1,
Steap4, Ldoc1, Prr29, Bub3, Cyp2j5, Pakap, Adi1, Nbdy, Gm9922, Klhl20, Smpd2, Pipox, Ddx60, Vpreb1b, Pou2af3, Vps45, Dgkk, Tkt, Ptprt, Pcmt1, Pdia3, Dhx29, Garin3, Tagln, Prr12,
Btbd9, Kat2a, Ppwd1, Igkv12-89, Gm9758, Tmem98, Col11a2, Pth2r, Exoc3, Rbms3, Spmip1, Grin2c, Eno3, Mrpl49, Mtmr14, Tc2n, Il10, Polr2d, Btnl1, Ccer1, Lrp5, Capn15, Rlim, Smad4, Sbno2,
Mynn, Dbx1, Zfp747l1, Tmed3, Med7, Tcaim, Sdha, Prmt7, Keap1, Strc, Spry4, Zfp457, Ranbp10, Atoh7, Tektl1, Usp13, Rtn3, Cherp, Fuca2, Ibtk, Dipk1b, Acp5, Rfesd, Rassf1, Tmt1a,
Ms4a20, Rpa3, Klhl36, Slc18a2, Ptcra, Nprl2, Drc2, Zfp707, Zfp879, Megf9, Rgs22, Wif1, Lyrm4, Rbm8a, Kif13b, Cast, Rnf222, Slc22a15, Zfp712, Tmem208, Tmem141, Tirap, Septin2, Pgc, Cfp,
Eprs1, Nfu1, Naxd, Dact3, Gata2, Rora, Elmo2, Anxa2r2, Actr5, Rpia, Pdc, Chchd2, Tmem127, Gab2, Npas1, Ythdf1, Pde3b, Syne2, Cdcp1, Rmnd1, Pcdhga6, Sh3rf3, Zfp688, Vgll4, Krt2,
Ca14, Serpina3g, Cyp2d12, Pxmp2, Ldha, Lamb3, Micos10, Nthl1, Tbc1d2, Nrg3, Zng1, Rspo2, Kat6b, Cracr2b, Hfm1, Hpf1, Wdr27, Nrk, Alkbh8, Fbxo38, Psg25, Gm3468, Fbxw17, Gm20403, Fip1l1,
Wfdc13, Pgm2, Hsp90aa1, Fam162a, Dusp26, Prom1, Mtif2, Cfap206, Mrps35, Unc5b, Gpx4, Sod1, Usp20, Aldoart1, Zfp329, Slc1a6, Sema3c, Mindy1, Tmem59, Lnpep, Trp53i13, Pan3, Lmntd1, Crabp1, Lcn2,
Fgf15, Rnf224, Epop, Hmgcs1, Kif1a, Sgsh, Cul1, Sgsm1, Insl6, Kiaa0100, Pcmtd2, Il1rapl1, Lrrn3, Igfbp2, Prps2, Pard3b, Eef1e1, Snx8, Ptcd3, Nos1ap, Rubcnl, Tgm1, Septin9, Smim22, E130208F15Rik,
Frrs1, Slc30a5, Cers4, Ndor1, Slc6a19, Prune1, Accs, Trpm7, Clec10a, Fam228b, Cmc4, Snrpf, Usp42, Greb1l, Tesk1, Ankar, Aldh1a2, Rasal1, Pld5, Slc2a7, Prkab1, Metap1, Gatad2b, Vmn1r191, Ifi47,
Ighv1-74, Zhx1, Il18r1, Ints10, Pram1, Nme1, Clvs2, Sh2d4a, Hnrnph1, Gfus, Zfp143, Igsf21, Slc35f6, Rfxap, St6gal1, Rsl1d1, Rnf25, Trpm3, Gja3, Prkg2, Trpm1, Hmg20b, Zfp977, Trim37, Nfatc3,
Il17ra, Fkbpl, Cachd1, Rapgef6, Ifih1, Lrrc74a, Ahsa2, Dhx32, Glul, Hoxa2, Esco1, Smg6, Ppp1r1a, Dlk2, Tmem88, Oas1c, Hdac6, Arid4b, Prkab2, Golga1, Edar, Tead2, Fzd7, Psmc1, Slc9a4,
Gnaz, Ptgfrn, Dhrs1, Pigh, Clcn6, Slc60a2a, Cyct, Plch1, Mtpn, Ccdc87, Akp3, Anapc2, Pwp2, Tjap1, Rasgrp4, Cadm2, Cbs, Tbc1d19, Dpm2, Piwil4, Nsa2, Spint2, Zfp560, Kdelr3, Ppa1,
Cenpi, Mtnd3, Nop16, Ttc29, Rnf2, Cracd, Prelid2, Atxn10, Hapln3, Arhgdig, Fau, Acbd3, Cryba4, Anapc10, Fnip2, Wdr77, Sin3a, Unc13b, Adam9, Tle1, Erich5, Znrf3, Cntrob, Ttc9, Camkv,
Wdr20, Lancl3, Cd34, Grp, Brox, C1qbp, Parl, Pabpc5, Adora2b, Or2w3, Vmn1r75, Tex19.2, Cdk14, Magel2, Nav2, Pla2g12b, Zfp438, Tinagl1, Nefl, Gdi1, Ascl1, Cdc20, Podxl2, Acp2, Zfp473,
Pak1, Penk, Dlst, Dlx1, C4b, Armc12, Ube2s, Syna, Cttn, Rasl2-9, Usp39, Tmem271rt, Zfp141, Intu, Cep164, Trim16, Rxrb, Wars2, Mgat4c, Usp10, Rfx7, Plekhg4, Aldh3a1, Morc4, Rtn4r,
Scn8a, Zfpl1, Il17rb, Runx3, Kcnip4, Sbno1, Phkb, Grsf1, Dnaaf11, Atg9b, Lrrc34, Tmprss11e, Usp28, Ccdc187, Ccdc126, Gpr37, Ift88, Kbtbd6, Hsd17b12, Morf4l1, Ppil2, Hsbp1, Cux1, Tmc6, Ccrl2,
Oscp1, Pknox1, Slc7a11, Npepps, Stk11, Gm4847, Mrpl43, Myadml2, Saraf, Pik3cb, Fcf1, Batf, Rgs16, Gm19684, Nf2, Serpinb8, Gabrg1, Papola, D830039M14Rik, Cpd, Slc7a3, Zbtb43, Pi4k2a, Idh3g, Gcc2,
Fbxo2, Spp1, Kcnk7, Rbm42, Atl1, Itfg2, Fcsk, A730071L15Rik, Nt5c3b, Adamtsl2, Rbmxl1, Eif2b1, Spaca7b, Bcdin3d, Ntf5, Dscaml1, Igf2, Gbp7, Hspb3, Paip2b, Myzap, Atad2b, Gm9996, Tbx1, Clk2,
Ifitm3, Spock3, Pot1b, Ky, Pnpla7, Spdef, Fam169a, Plin3, Dpp10, Rnf145, Snap29, Ing5, Cystm1, H2bc14, Tk2, Glis2, Tns3, Polr1has, Arpc1b, Micall2, Kif2a, Dcaf1, Tep1, Cd5l, Xtbd1,
Ak2, Smyd1, Tmem178b, Gm17535, Dnpep, Msantd3, Tor1aip1, Faap100, Cacnb1, Rnf149, Htr1f, Smim10l1, Rbm27, Fem1a, Pfkl, Lars1, Rapgef4, Slc6a17, Eml3, Htra4, Actr1b, Fam209, Ddx47, Hnrnpu, Tcp11l2,
Ube2w, Mgp, Slc67a2, Krtap12-21, Ctnnbl1, Nrap, Jph4, Bpgm, Pkp4, Usp1, Bend4, Gldc, Gm3115, Zfp101, Dhrs11, Prima1, Ift22, Trim27, Tepsin, Dlk1, En2, Cdhr2, Slc5a8, Narf, Rp2,
Evc, Slc15a5, Dynll2, Supv3l1, Ptch2, Ogfod1, Manf, Parp12, Lhx2, Fancg, Slc7a2, Brix1, Atf7ip2, Arf1, Dgcr2, Ufl1, Man2a1, Nsun2, Tex30, Slx4ip, Tfap2e, Plk4, Gm21976, Tomm20, Zmat2,
Atp1a4, Taok2, Prxl2a, Cald1, Ocrl, Dach2, Olfml2b, Gdf3, Pah, Lmbr1, Sos1, Mrps28, Prl2c3, Snrpa1, Lrrc27, Adamts6, Neil3, Large1, Svop, Rbm4, Vmn2r74, Prpf38a, Afg3l1, Slc35f5, Exoc5,
Tro, Tbcel, Ppp1r14d, Slc26a9, Snap47, Nhsl1, Knl1, Ephb6, Sec24c, Cd207, Plekho1, Krtap12-1, Wfdc21, Arhgdib, Micos13, Adra1a, 4933424G06Rik, Emc6, F930015N05Rik, Parg, Tlx2, Tex11, Acad11, Carmil3, Zdhhc13,
Rbm34, Gabrq, Tcp11l1, Pdcd5, Mas1, Lrrfip1, Gabre, Sycp2, Brd8, Gabrg3, Clic5, Ctsb, Rps23, Clec4g, Timm10b, Ahsa1, Vstm4, Cd164, Ift20, Erg28, Slc4a8, Or2w6, Rflnb, Morn3, Adamts7,
Rps7, Haao, Etv5, Dad1, Fzd5, Ssbp2, Gsdma, Fancm, Pop4, Fyb2, Tnfrsf14, Rmdn1, Klhl1, Cux2, Epb42, Pole3, Zfp985, Tex44, Cox17, Bid, Zfp995, Dstn, Nos3, Dtwd1, Alox5ap,
Ndufaf6, Shmt2, Yy1, Cpxm2, Scgb1a1, Adgrf2, Senp3, Prpsap1, Vinac1, Eif3c, Degs1l, Ep400, Qrsl1, Prkrip1, Cd55, Kdm5b, AK157302, Arhgef40, Cnrip1, Tmem102, A4galt, Igll1, Hhla1, Slc20a1, Gspt2,
Mrpl33, Neil2, Mxi1, Ovol2, 4930404H24Rik, Trappc10, Slc30a1, Zfp169, Defb20, Kcnq5, Slc25a21, Slc41a3, Bpifb3, Marco, Aym1, Krtap10-27, Pard6g, Nxpe2, Cyrib, Ramp2, Tdp2, Zmym5, Mtres1, Tubb1, Zfand2a,
Kyat1, Haus3, Oxld1, Ush1g, Scml2, Mib2, Chrdl2, Entpd2, Resp18, Mttp, Adcy7, Polr3a, Comp, Vrk3, Chaf1b, Calr4, Lipi, Trpc6, Sel1l2, Adam33, Inhbb, Ndufb7, Kcnq2, Arid5b, Zcrb1,
Tmem131, Stk35, Rdh8, Ulk3, CK137956, Trmt5, Xrcc5, Guk1, Arhgap36, Mapk6, C2cd4d, Kif26a, Aopep, Ccne1, Hars2, Phc2, Brap, Wdr62, Nr4a2, Nom1, Stpg4, Vti1a, Slc11a2, Neurl3, Fam163a,
Fndc1, Pbp2, B3galt5, Ambra1, Sp140l2, Dhx58, Nras, Ifi30, Lin7a, Wdr3, Idh3a, Mmp17, Stag1, Arpp19, Comtd1, Rpl38, H13, Cxxc1, Ramacl, Chmp4b, Sycp1, Pex10, Acer3, Bnip5, Osbpl2,
Fimp1, Tut1, Stx1a, Pdrg1, Tmem269, Kcnk5, Hebp1, Parp2, Map1a, Agap2, Pms1, Carf, Cyp4f39, Pofut4, Gabra2, Ccdc175, Lyrm1, Raver2, Gm15446, Rpl28, Jaml, Gpr35, Cenatac, Grin2b, Uox,
Hpcal4, Cpeb3, Il11, Gm266, Ints1, Ip6k2, Oprm1, Abcg3, Tbxa2r, Agps, Fancd2os, Prr14l, Sntb2, Gimap6, Kdm4d, Ces4a, Tamm41, Serpinb6c, Ptdss2, Ppip5k2, Fez2, Ccnd1, Actl6a, Ttc39a, Ythdf3,
Sack1h, Cdhr4, Slc31a1, Cyp2b19, Gng8, Upf2, Kctd8, Ola1, Lhfpl5, Apc2, Ccnl2, U2af2, Fam151b, Oaz2, Mterf2, Sacs, Srxn1, Gnb1l, Fan1, F830045P16Rik, Ppp2r5b, Neu3, Psmb8, Or10c1, Prss41,
Tnfrsf1a, Ssbp1, Zfp422, Gpr146, Fhl1, Sgsm2, Fads6, Gprc5b, Shank2, Sack1a, Tpk1, Gm1123, Agpat4, Ms4a15, Lama5, Ccdc97, Pex11b, Zfp82, Ptprn2, Pcdh8, Fmnl1, Prr5l, 2510039O18Rik, Alpl, Blvra,
Mef2d, Smpd4, Lyzl6, Acot8, Plekhg1, Tmc8, Igfals, Map3k5, Ostf1, Zfp959, Aga, Mcam, Nek11, Atp5f1b, Atxn7l2, Timm50, Stk36, Polr3g, Spaca6, Csdc2, Wdr59, Eif2a, Ttyh1, Foxm1, Ppcdc,
C1ql4, Creb1, Herc4, H2-T10, Prdm15, Taldo1, Larp7, Itgb4, Hdac10, Galr3, Strada, A930004D18Rik, Zfp189, Tex264, Cdan1, Arhgap27, Slc26a1, Mtnd4l, Dcp1a, Blm, Ccdc74a, Bloc1s3, Usp40, Or55b3, Gbf1,
Gapdh, Six3, Ppp1r36, Pfkfb4, Wdr1, Gdnf, Dok1, Gm26620, Ezr, Gm16253, Insyn2b, Saa3, Napg, Paox, Rhoq, Col1a1, Macroh2a2, Polr2k, Ppp6c, Gm10775, Slc22a12, Smtn, Lfng, Mdh1, Sdr16c6,
Unc119b, Rnf169, Dtx1, Kcnj13, Man2b2, Fyttd1, Naaladl1, Ferry3, Cdkn1c, Acta1, Actr10, Uqcrc2, Fam72a, Zfp260, Apod, Bak1, Glrx5, Defb30, Grina, Mlxipl, Ubr1, Rps19, Lyrm7, Vapa, Defb36,
Sncb, Abhd13, Bag4, Slc25a53, Mex3a, Mtus2, Nop14, Ereg, Dzip1, Gm3667, 4930447C04Rik, Cars2, Tnfrsf25, Casp2, Nckap1, Man2c1, Klhl42, 9130008F23Rik, Stk11ip, Katnip, Pnpla5, Msl3l2, Zfp267, Rab1a, Desi1,
Ncdn, Cys1, Sgtb, Tpsg1, Fxn, Fst, Spic, Crbn, Cib2, Wdpcp, Rnf44, Tmem69, Slc2a10, Rab5a, Ccdc57, Haspin, St6galnac6, Neurod1, Chst3, Ucn, Eif3g, Yif1a, P3h2, Arnt, Crot,
Psmc4, Bcl2, Gfpt2, Ifnar1, Rilpl2, Celsr3, Ms4a4d, Clk4, Xrn1, Dop1b, Ppp1r15b, Rnps1, Osbp, Cldn1, Irf9, Triobp, Pkdrej, Tex12, Rab3gap1, Septin11, Cpm, Jph3, Pak3, Cars1, Dock7,
Traj38, Rgsl1, Rpl17, Angel2, Daam2, Ttk, Nek2, Tlr4, Rab10, Otud6b, Fam162b, Prickle4, Chmp2b, Dab1, Prickle1, Mis12, Pced1a, Fntb, Tmem239, Klhl17, Ripply3, Tbck, Eif2ak2, Mpzl2, Plaat5,
Crtam, Cibar1, Zfp354b, Pwwp3b, Zfp459, Zfp947, Abi2, Mettl13, Psapl1, Asns, Rnf115, Clu, Gpr27, Them7, Sbk1, Cpne9, Pemt, Cnot1, Zfp386, Dnaaf4, Pcdhgc4, Creld1, Tbc1d24, Rere, Cox19,
Ccdc59, Kcnj2, Coq7, Chil3, Arfgap1, Cnfn, Etl4, Clns1a, Fbxl21, Ccdc69, Fam50b, Hspa4, Ano6, Snf8, Nptx1, Rnf11, Kat8, Dctd, Itga10, Jtb, Nedd4l, Tmem79, Kcnh1, Nhlrc4, Llgl1,
Ano5, Zfp750, Aurkb, Phox2b, Tmem243, Rnf114, B4galnt3, Specc1, Nus1, Lrrc4b, Sbds, Fbxo27, Kif18a, Mrpl46, Dnlz, Zhx3, Faf1, Stk38l, Rnf182, Syngr2, Dync2li1, Tbc1d10c, Icosl, Afg2a, Hps4,
Zmynd8, Atp6v0e2, Sec24d, Rtkn, BC034090, Etfbkmt, Atrx, Morn2, Il12rb1, Ubl5, Slc29a3, Ube2b, Foxa2, Snrpe, Asxl1, Krt19, Arl3, Fmnl2, Fgf17, Flt3l, Ccdc166, Actr3, Slc39a6, Strn4, Gabarap,
8030441M13Rik, Mki67, Prr19, Tmem140, Afap1l2, Grk1, Zfp938, Rsrp1, Lsm5, Arl5c, Naa40, Hs3st1, Sfpq, Cmss1, Unc119, Nr2c2, Trmt10b, Ctif, Gcfc2, Cxxc4, Cd2ap, Mid1, Pigl, Tsga10ip, Cnot12,
Grhl2, Dio1, Pank4, Tmem72, Ndufa12, Gins4, Lrrn4, Tmem270, Ankrd16, Ncam1, Khdc3, Tpm3-rs7, Tmem184c, Kin, Fzd4, Fbxl13, Gcnt1, Slit3, Gm10549, Erich6b, Adrb2, Gm11110, Ube2f, Rcbtb2, Gabbr1,
Cyp2j11, Kcnf1, Itih4, Nudt3, Lrrc49, Slc25a48, Fhip2a, Pcdhb12, Nupr1, Pik3r6, Setx, Plpp6, Zbtb48, Ret, Cnr2, Hdlbp, Capn5, Tm4sf19, Cabp7, Ggct, Igsf3, Brd1, Myl6, E230025N22Rik, Nudt19,
Ninl, Il34, Tdrkh, Uqcc4, Nebl, Ufsp2, Psmd6, Gm21992, Scarb1, Bzw1, Ocln, Nphp4, Oacyl, Gm16968, Nat8, Scube2, Apbb1, Lysmd1, Fat3, A2ml1, Snupn, Ajap1, Srsf6, Bbof1, Zfp12,
AU040320, Scrib, Eif2b4, Mtdh, Actl11, Catip, Srpra, Ndufb6, Afap1l1, Trbv12-2, Neurl2, Irx3, Sdhd, Katna1, Cracdl, Arl10, Rbbp6, Elof1, Hmx2, Epha8, Sun5, Gm826, Mycl, Cemip2, Siae,
Rps23rg1, Dnajb2, Cyc1, Ube2e2, Arl4c, Selenot, Lnpk, Slc7a5, Rdh10, Tufm, Nemp1, Otulin, Denr, Utf1, Sft2d1, Sec31b, Enpep, Itgb8, Fbxw2, Usp44, Snrpd1, Cd244a, Tex48, Fgl2, F2rl1,
Ighv1-52, Setd5, Tfdp1, Cpne3, Zfp703, Baat, Zfp119a, Ogt, Csnk1g1, Fam124a, Cym, Eps8l1, Tfam, Ccn1, Bsg, Ghdc, Pink1, Irgq, Zcchc4, Osbpl1a, Drc10, Blvrb, Sucla2, Plod2, Gpx7,
Spmip7, Pbrm1, Slc39a9, Camk1, Dusp14, Atp6v1c1, Hacl2, Ptpn22, Sgf29, Tfg, Sh3d19, Cd33, Ttll12, Ptprn, Kif11, Mex3d, Nagpa, Hnrnpa2b1, Pom121l2, Hdhd2, Me3, Zc3hav1, Relt, Bbs5, Sema3d,
Rbm46, BB014433, Prkaa2, Ptk7, Rgl3, Ap2m1, Naa16, Ccdc112, Adgrl3, Vac14, Acvr1b, Crip2, Cend1, Barx1, Mpdu1, Trim23, Zbtb7b, Pptc7, Tmppe, Prss46, Rtca, Klhl21, Tmcc2, Esp8, Gm10521,
Hspa8, Top1, Ccdc134, Slc25a42, Dpp9, Ccdc121, Igsf10, Susd3, Wnt8a, Abca1, Azi2, Zfp830, Pex19, Inhba, Ndnf, Sap30bp, Fcor, Rex2, Sik1, Fryl, Slc38a4, Pclo, Rps6ka6, Sft2d2, Cops7a,
Nipa1, Oxt, Zmym2, Slc67a1, Wdr25, Zbbx, Cyp2t4, Lmo1, Pdss2, Atp6v1c2, Slc25a46, Hscb, Ddx20, Gdpgp1, Bin3, Upp2, Ctnna3, Mtmr6, Iqce, Desi2, Ackr3, Zfp800, Msrb2, Tmem121, Gm2381,
Plcd3, Rgs5, Arl2bp, Tcof1, Thop1, Gsta2, Jam2, Bub1, Rmi2, Cntd1, Ccdc92, Ninj1, Eps15, Ahrr, Itih3, Ppm1l, Dedd, Ppm1d, Plekhf1, Pik3r3, Commd8, Tgfb1, Cpeb2, Cdc50a, Pes1,
Adam3, Acap1, Pcnp, Nop53, Peds1, Cd27, Nox4, Ankrd27, Map2k3, Nr1h5, Slc28a3, Sos2, Pkn1, Wnt11, Mastl, Golim4, Dhx30, Cdc37l1, Lmnb2, Fcho1, Pkd2l2, Zfp664, Ryr2, Metrnl, Stab1,
Cav3, Aamdc, Ctxn1, Dpf2, Mxd3, Clvs1, Grem1, Txnrd2, Gm10271, Slc46a1, Plk5, Gfi1b, Nae1, Angptl2, Ubash3a, Lin9, Gm10974, Hexim2, Rtraf, Zfp276, Ighv1-13, Zfp28, Matn4, Lim2, Vtn,
Exosc9, Bcap29, Wdr4, Irak1bp1, Add3, Abi3, Slc38a1, Stt3a, Scfd1, Zfp617, Nrp1, Ube2g1, Nek1, Plod1, Ppp1r27, Cacnb4, Sap25, Fv1, Dpep1, Dnm1, Caskin2, Mpped1, Trbv1, Nxph4, Per2,
Herpud2, Zfr, Vps50, Dbi, Pald1, Zfp711, Or2t1, Fgf10, Wfdc2, Rpn2, Gnb2, Dhrs7b, Tmem260, Cnbp, Mrps12, Kifc5b, Ift81, Zfp575, Timp3, Zbtb38, Lsm2, Fam174a, Rbks, Olfm1, Crym,
Kiaa0895, Lrig1, Znrf4, Hdhd5, Dtnb, Hs1bp3, Kcnh3, Bace2, Rplp0, Rpp21, Ndufs1, Rsph14, Cxcl2, Naa25, Tmem39b, Ankrd34b, Nxph3, Sgo2, Tunar, Bcl2l12, Tm4sf5, Slc23a1, Gapvd1, Ddx31, Pdzd9,
Vps33a, Armh1, Sestd1, Dusp8, Sem1, Plac8, Fa2h, 2810408A11Rik, Eif4h, Ogfr, Esx1, Ptgdr, Atp7b, Gjb1, Trmt9b, Uqcrc1, Cdc42se2, Or9k2, Mbd5, Plxna1, Urb1, Urb2, Gucy2d, Lpin3, Lypd10,
Acot2, Psmd3, Lias, Cntnap3, Oas1b, Fam110b, Nfatc2ip, Zfp59, Itga11, Zfat, Eva1c, Galr2, Epas1, Tmem245, Plb1, Ndrg3, Pik3r4, Pacc1, Pcdhgc3, Tnrc6b, Slc68a2, Pabpc1, Tpd52, Cltrn, Sowahb,
Gpd1, Neb, Armc10, Zfp111, Pusl1, Actl10, Zscan5b, Psmc5, Aoc1l1, Galnt14, Ccp110, Usp4, Gm2174, Sptbn2, Txn1, Lrrc75a, Chd1, Sh3bp5l, BC048679, Alkal1, Wdr6, Ilk, Calhm6, H2ac12, Pik3r2,
Dclre1c, Traf4, Trim14, Scfd2, Top1mt, Trmt10a, Rxrg, Ly6g6d, Trbj2-4, Trim25, Gjb6, Prpf18, Taf6, Dars1, Odad1, Lrr1, Magi2, Aldh9a1, Vamp1, Pcif1, Gabpb1, Syce3, Ints14, Obsl1, Socs1,
Lca5, Ust, Polr2g, Pdcd2, Uaca, Ech1, Rbm6, Tada3, Vim, Tmem161b, Kcna1, Nabp1, Gm28041, Lgr5, Wwtr1, Defb13, Gipc2, Mzf1, Itga5, Cox8c, Xkr9, Rpl32, Sytl1, Phf6, Bcl6,
Armc1, Gm17324, Kdm4b, Klhl33, Defb22, Surf1, Pole2, Mymk, Aars1, Pcdhga5, Ankrd63, Clint1, 2210016L21Rik, Ndufa3, Atp6v1g2, Glcci1, Arl5a, Xrcc2, Cpap, Sag, Cdh26, Xpa, Rpl9-ps1, Pcdhga4, Tmprss5,
Pomc, Stoml1, Ccn2, Sstr5, Ctnna1, Ptger4, Il2ra, Trp53tg5, Chpf, Spc24, Lhx1, Slc4a7, Klf11, Peli3, Dnajc2, Slc9a9, Rnf217, Eps15l1, Kansl2, Rragd, Pate2, Zfp827, Skap2, Foxk2, Tie1,
Agbl1, Gtpbp8, Arl6ip4, Adh6b, Jrkl, Marveld3, Slc25a54, Sdcbp, Rnf13, Tigit, Chst14, Thap11, Fabp4, Adnp2, Bpnt1, Fam234b, Upk1b, Slc9b2, Zfp811, Negr1, Srsf7, Dram2, Ccnb1, Taar9, Tsc22d3,
Qki, Ccn4, Npl, Fam174b, Cfap144, Rexo4, Npr3, Tars3, Cmas, Tmem237, Angel1, Gm12258, Adamts20, Steap1, Drd4, Ly6h, Gne, 1700029H14Rik, Klhl5, Gla, Ubr5, Igf2r, Dnmt3a, 2010109A12Rik, Pgrmc1,
Tcl1, Ndel1, Maf1, Scgb3a1, Btbd8, Polr3c, Nrros, Gramd1a, Sult4a1, Krtap13, Pus3, Krt25, Kif13a, Sh3glb1, S100a10, Vipas39, Kcnj12, Cd160, Adamts10, Atp2a3, Grem2, Ccdc107, Gulo, Casp16, Pdpr,
Igsf11, Tmem70, Ccdc162, Slc6a8, Lcn12, Zfp804a, Stpg2, Snx9, Inca1, Asb15, Prkacb, H2ax, Vav3, Bach2, Hcfc1r1, Pskh1, Usp43, Kcmf1, Exph5, Ache, Tbx19, Dcaf7, Gm10306, Fam241b, Appl1,
Gm10406, Nhlh2, Rpl12, Mknk2, Pcdhb4, Mcoln2, Ca15, Ankrd34a, Pyroxd2, Grm6, Cd300c, Gm525, Tax1bp1, Tspan3, Hsp90b1, Cmc2, Hspa14, Cyp24a1, Krt42, Golt1b, Asxl2, C3ar1, Nans, Fam13a, Zfp36l3,
Cstad, Ano4, Lman2, Eef1d, Chd7, Mrps7, Fkbp9, Adig, Mfsd6l, Atp23, Hs6st2, 6430548M08Rik, Dck, Pawr, Fhod1, Pgbd5, Cyb5r1, Dnai2, Patz1, H2bc18, Sim2, Zfp786, Vash1, Atg7, Pcdh15,
Tspan33, Cilp2, Serpinc1, Cdk18, Shf, Mylk3, Ehd2, Tpm3, Zfp462, Cdk5r2, Skap1, Tmem196, Chst10, Slc16a14, Hbs1l, Rabgef1, Rmp64, Ppp1r12b, Slc16a6, Oas1f, Shisa5, Arhgef37, Dsp, Zfp398, Ndufaf8,
Gm28308, Pgd, Slit1, Msh6, Rbis, Pcdhga1, Ppm1h, Cpne7, Rimklb, Spring1, Rab43, Synpo2, Polg, Efna1, E2f5, Yars2, Rbbp7, Ptpn20, Dipk1a, Gatd1, Guca1a, Dok7, Ptprs, A930002H24Rik, Ccdc25,
Tnrc6a, Pip4k2a, Rap2a, Rae1, Kdm1a, Pogz, Stra8, Pspc1, Atp13a2, Camk2n1, Cox7a2l, Sema5a, Caml, Psmd14, Myof, Pcdhga10, Mat2a, Npbwr1, Artn, Gcc1, Ahcy, Gm13283, Dok4, Tmem150a, Rpl36a,
Or5af1, Plcxd1, Pltp, Tedc2, Rdh12, Gm10300, Myd88, Rpl13a, Zfp551, Arsb, Sh3pxd2a, Acot11, Nagk, Gbp5, Acy3, Glmp, Zdhhc9, Plaur, Cfap20, Rims1, Tmc5, H6pd, Lsm3, Enox1, Snx6,
Def8, Zfp936, Pitrm1, Ctsj, Stk39, Vax1, Cct3, Trpa1, Arl5b, Whr1, Nipsnap2, Sgcz, Bmal2, Fxyd6, Bfar, Pinx1, Lat2, Pprc1, Kbtbd7, Clgn, Avl9, Pklr, Pax7, Cldnd1, Prdm14,
Myh2, Thoc6, Gata3os, Inka1, Vasp, Gpr150, Ttll11, Cebpz, Smim1, Kmt5b, Inpp4b, Grep1, Hmgb3, Cep295nl, Fam117a, Daxx, Vmn1r45, Sack1d, Ctnnal1, Gnai3, Rgs7, Ppip5k1, Gnb3, Ccl6, Pcsk9,
Mrnip, Slc12a2, Trim72, Glo1, Sgk2, Suco, Glmn, Pdcl, Slc15a1, Cdc123, Mchr1, Dgke, Mydgf, Aggf1, Frem3, Eya4, Fgf21, Oasl2, Arrdc3, Rgs2, Fbxl6, Ythdf2, Vsnl1, Zfp319, Htr5b,
Lhx9, Rnf26, Srcin1, Banp, Gucy1b1, Usp33, Tmem179b, Anapc11, Hoxc13, Frzb, Msmb, Foxd2, Atg13, Pwp1, Mroh6, Rps6kl1, Ndc80, Gm8237, Hapln4, Txndc5, Wdr11, Sv2c, Ackr5, Zmynd15, Pjvk,
Ivd, F12, Grik3, Zfp345, Tzmp1, Arid3c, Mlf1, Srgap2, Tefm, Rtl8c, Urm1, Gm20449, Pxdn, Cyb5b, Fcgbpl1, Scn1a, Os9, Anapc7, Gcnt7, Lztfl1, Nek5, Ash1l, Esm1, Chrm4, Abcd2,
Pdzd8, Eny2, Best2, Gxylt2, Cdc27, Frmpd4, Esr1, Crat, Or10ad1c, Ppargc1b, Tmbim7, Zfp239, Fkbp15, Sf3b3, Cdh1, Ca11, Adap1, Aspa, Sqor, Lcn6, Man1c1, Pagr1b, Gtf2h5, Sigirr, Hsd17b2,
Tlcd3a, Cped1, D130043K22Rik, Nanp, Klhdc1, Gm3453, Gdap1, Gpihbp1, Gtf3c6, Crxos, Ecsit, Rgp1, Wnt10a, Rprm, Gm2a, Mogat1, Prim1, Spsb3, Mfap1b, Map2k6, Dmp1, Ndufa10, Fam174c, Pak2, Gtf2f1,
C1qtnf2, Flii, Wdr73, St8sia3, Git1, Col4a2, Tssk1b, Tbc1d4, Nipbl, Pkig, Mettl3, Hax1, Llph, Kank2, Fam181a, Mt3, Kcnmb4, Susd1, Tab3, Chst7, Zfp683, Bhmt2, Tbc1d12, Med11, Sun1,
Man1a2, Zfp526, Tmem9b, Ogfod3, Isca2, Emilin1, Commd5, Mall, Zfp202, Map6, Paqr4, Gadd45b, Msmo1, Socs6, Rnf167, Trim50, Ttbk2, Umad1, H2-K1, Zfp764l1, Mpp3, Nhlrc3, Rhobtb1, Tcp11, Aldh3a2,
Klhl32, Mindy4, Hnrnpf, Tpbgl, Ube2v1, Twf2, Lrfn4, Ct47, Ppp3r1, Sox8, Zfp689, Or2i1, Ank, Atraid, Sptlc2, Pth2, Gmppb, Ccdc116, Lypd6b, Cenph, Cdk5rap1, Esrra, Abcd1, Cul2, Col24a1
